Gene set: abnormal regulatory T cell morphology
Species: Mus musculus (genes given as human orthologs)
Database: Harmonizome dataset MGI Mouse Phenotype Associations 2023
Description: any structural anomaly of the specialized subpopulation of T cells that act to suppress activation of the immune system and thus maintain immune system homeostasis and prevent pathological self-reactivity; these may include T cells that express the CD8 transmembrane glycoprotein (CD8-positive T cells), those that express CD4 and CD25 (CD4-positive, CD25-positive regulatory T cells or Tregs) and other T cell types that have suppressor function (Mammalian Phenotype Ontology, MP_0004941)
Set type: phenotype
Association: gene-phenotype associations from phenotyping studies of knockout mice
Measurement: association by various assays depending on phenotype

Genes (4):
- COLGALT2 (collagen beta(1-O)galactosyltransferase 2)
- FOXP3 (forkhead box P3)
- LIG4 (DNA ligase 4)
- THEMIS (thymocyte selection associated)
